competitive fitness: decreased (part 25 of 27)
Saccharomyces cerevisiae S288C, Saccharomyces Genome Database phenotype annotations

The ability of a mutant strain to grow or survive under conditions of direct competition with wild type or other mutants.

Child terms with annotated genes: competitive fitness: decreased (ethanol) (1102); competitive fitness: decreased (nystatin) (126); competitive fitness: decreased (sodium chloride) (94); competitive fitness: decreased (galactose) (20); competitive fitness: decreased (glucitol) (15)

Genes whose perturbation gives this phenotype, continued:
- YDR248C: null, competitive growth, minimal medium, Relative fitness score: 0.956 PMID:18622397
- YDR249C: null, competitive growth, minimal medium, Relative fitness score: 0.982 PMID:18622397; null, homozygous diploid, competitive growth, YPD PMID:23103169
- YDR269C: null, systematic mutation set, synthetic medium (minimal +his/leu/ura medium) PMID:12140549; null, competitive growth, minimal medium, Relative fitness score: 0.934 PMID:18622397; null, homozygous diploid, competitive growth, glycerol medium (YPG) PMID:23103169
- YDR271C: null, competitive growth, minimal medium, Relative fitness score: 0.905 PMID:18622397; null, homozygous diploid, competitive growth, glycerol medium (YPG) PMID:23103169; null, homozygous diploid, competitive growth, synthetic complete medium (SC) PMID:23103169; 1 more
- YDR274C: null, competitive growth, minimal medium, Relative fitness score: 0.991 PMID:18622397
- YDR278C: null, competitive growth, minimal medium, Relative fitness score: 0.957 PMID:18622397
- YDR290W: null, systematic mutation set, alkaline conditions (pH 8) PMID:12140549; null, competitive growth, minimal medium, Relative fitness score: 0.969 PMID:18622397; null, homozygous diploid, competitive growth, YPD PMID:23103169; 4 more
- YDR338C: null, competitive growth, minimal medium, Relative fitness score: 0.99 PMID:18622397
- YDR401W: null, competitive growth, minimal medium, Relative fitness score: 0.973 PMID:18622397
- YDR415C: null, competitive growth, minimal medium, Relative fitness score: 0.999 PMID:18622397
- YDR417C: null, homozygous diploid, competitive growth, YPD (16 h) PMID:16738548; null, homozygous diploid, competitive growth, YPD PMID:23103169; null, homozygous diploid, competitive growth, glycerol medium (YPG) PMID:23103169; 2 more
- YDR426C: null, competitive growth, minimal medium, Relative fitness score: 0.967 PMID:18622397; null, homozygous diploid, competitive growth, glycerol medium (YPG) PMID:23103169; null, homozygous diploid, competitive growth, synthetic complete medium (SC) PMID:23103169; 1 more
- YDR431W: null, competitive growth, minimal medium, Relative fitness score: 0.979 PMID:18622397; null, homozygous diploid, competitive growth, glycerol medium (YPG) PMID:23103169; null, homozygous diploid, competitive growth, synthetic oak exudate medium (OAK) PMID:23103169
- YDR433W: null, homozygous diploid, competitive growth, YPD PMID:23103169; null, homozygous diploid, competitive growth, glycerol medium (YPG) PMID:23103169; null, homozygous diploid, competitive growth, rich medium (YPD) w/6% ethanol (ETH) PMID:23103169; 2 more
- YDR442W: null, homozygous diploid, competitive growth, YPD (16 h) PMID:16738548; null, homozygous diploid, competitive growth, YPD PMID:23103169; null, homozygous diploid, competitive growth, glycerol medium (YPG) PMID:23103169; 3 more
- YDR444W: null, homozygous diploid, competitive growth, conditions that mimic Phase I of a batch fermentation (equiv PMID:24040173
- YDR455C: null, competitive growth, minimal medium, Relative fitness score: 0.656 PMID:18622397; null, homozygous diploid, competitive growth, YPD PMID:23103169; null, homozygous diploid, competitive growth, glycerol medium (YPG) PMID:23103169; 2 more
- YDR476C: null, homozygous diploid, competitive growth, rich medium (YPD) w/6% ethanol (ETH) PMID:23103169; null, homozygous diploid, competitive growth, synthetic oak exudate medium (OAK) PMID:23103169
- YDR491C: null, competitive growth, minimal medium, Relative fitness score: 0.996 PMID:18622397; null, homozygous diploid, competitive growth, rich medium (YPD) w/6% ethanol (ETH) PMID:23103169
- YDR509W: null, competitive growth, minimal medium, Relative fitness score: 0.943 PMID:18622397
- YDR514C: null, competitive growth, minimal medium, Relative fitness score: 0.941 PMID:18622397; overexpression, competitive growth, decreased abundance within the barFLEX overexpression collection arrayed after 20 generations of poo PMID:23050238
- YDR535C: null, systematic mutation set, synthetic complete medium (SC) PMID:12140549; null, homozygous diploid, competitive growth, glycerol medium (YPG) PMID:23103169
- YDR537C: null, competitive growth, minimal medium, Relative fitness score: 0.996 PMID:18622397; null, homozygous diploid, competitive growth, YPD PMID:23103169; null, homozygous diploid, competitive growth, glycerol medium (YPG) PMID:23103169
- YEA4: null, competitive growth, minimal medium, Relative fitness score: 0.969 PMID:18622397; null, homozygous diploid, competitive growth, synthetic complete medium (SC) PMID:23103169
- YEF3: null, heterozygous diploid, competitive growth, YPD, Relative fitness score: 0.977 PMID:15716499; reduction of function, competitive growth, minimal medium, Relative fitness score: 0.997 PMID:18622397
- YEH1: null, competitive growth, minimal medium, Relative fitness score: 0.997 PMID:18622397
- YEH2: null, competitive growth, minimal medium, Relative fitness score: 0.988 PMID:18622397; null, homozygous diploid, competitive growth, YPD PMID:23103169; null, homozygous diploid, competitive growth, glycerol medium (YPG) PMID:23103169; 1 more
- YEL008W: null, competitive growth, minimal medium, Relative fitness score: 0.99 PMID:18622397; null, homozygous diploid, competitive growth, rich medium (YPD) w/6% ethanol (ETH) PMID:23103169; null, homozygous diploid, competitive growth, synthetic complete medium (SC) PMID:23103169; 1 more
- YEL014C: null, competitive growth, minimal medium, Relative fitness score: 0.937 PMID:18622397
- YEL025C: null, competitive growth, minimal medium, Relative fitness score: 0.999 PMID:18622397
- YEL045C: null, homozygous diploid, competitive growth, synthetic complete medium (SC) PMID:23103169
- YEL067C (uncharacterized protein): null, systematic mutation set, synthetic medium (synthetic complete - thr medium) PMID:12140549
- YEL1: null, competitive growth, minimal medium, Relative fitness score: 0.965 PMID:18622397; null, homozygous diploid, competitive growth, synthetic complete medium (SC) PMID:23103169
- YEN1: null, competitive growth, minimal medium, Relative fitness score: 0.982 PMID:18622397; null, homozygous diploid, competitive growth, YPD PMID:23103169; null, homozygous diploid, competitive growth, glycerol medium (YPG) PMID:23103169; 1 more
- YER010C: null, competitive growth, minimal medium, Relative fitness score: 0.999 PMID:18622397
- YER039C-A (uncharacterized protein): null, competitive growth, minimal medium, Relative fitness score: 0.989 PMID:18622397
- YER046W-A: null, competitive growth, minimal medium, Relative fitness score: 0.986 PMID:18622397
- YER066C-A: null, homozygous diploid, competitive growth, YPD PMID:23103169; null, homozygous diploid, competitive growth, rich medium (YPD) w/6% ethanol (ETH) PMID:23103169; null, homozygous diploid, competitive growth, synthetic complete medium (SC) PMID:23103169
- YER079W: null, competitive growth, minimal medium, Relative fitness score: 0.998 PMID:18622397; null, homozygous diploid, competitive growth, conditions that mimic Phase II of a batch fermentation (equi PMID:24040173
- YER084W: null, competitive growth, minimal medium, Relative fitness score: 0.976 PMID:18622397; null, homozygous diploid, competitive growth, rich medium (YPD) w/6% ethanol (ETH) PMID:23103169; null, homozygous diploid, competitive growth, synthetic oak exudate medium (OAK) PMID:23103169
- YER087C-A: null, competitive growth, minimal medium, Relative fitness score: 0.999 PMID:18622397
- YER091C-A: null, systematic mutation set, synthetic medium (minimal +his/leu/ura medium) PMID:12140549; null, homozygous diploid, competitive growth, synthetic complete medium (SC) PMID:23103169
- YER119C-A: null, systematic mutation set, alkaline conditions (pH 8) PMID:12140549; null, systematic mutation set, synthetic medium (minimal +his/leu/ura medium) PMID:12140549; null, homozygous diploid, competitive growth, YPD PMID:23103169; 3 more
- YER121W: null, competitive growth, minimal medium, Relative fitness score: 0.942 PMID:18622397
- YER135C: null, competitive growth, minimal medium, Relative fitness score: 0.979 PMID:18622397
- YER137C: null, competitive growth, minimal medium, Relative fitness score: 0.993 PMID:18622397; null, homozygous diploid, competitive growth, YPD PMID:23103169; null, homozygous diploid, competitive growth, synthetic complete medium (SC) PMID:23103169
- YER158C: overexpression, competitive growth, decreased abundance within the barFLEX overexpression collection arrayed after 20 generations of poo PMID:23050238
- YER181C: null, competitive growth, minimal medium, Relative fitness score: 0.981 PMID:18622397
- YER187W: null, competitive growth, minimal medium, Relative fitness score: 0.967 PMID:18622397
- YET1: null, competitive growth, minimal medium, Relative fitness score: 0.994 PMID:18622397; null, homozygous diploid, competitive growth, synthetic complete medium (SC) PMID:23103169; null, homozygous diploid, competitive growth, conditions that mimic Phase I of a batch fermentation (equiv PMID:24040173
- YET2: null, competitive growth, minimal medium, Relative fitness score: 0.998 PMID:18622397
- YET3: null, homozygous diploid, competitive growth, synthetic complete medium (SC) PMID:23103169; null, homozygous diploid, competitive growth, conditions that mimic Phase I of a batch fermentation (equiv PMID:24040173
- YFH1: reduction of function, competitive growth, minimal medium, Relative fitness score: 0.994 PMID:18622397
- YFH7: null, competitive growth, minimal medium, Relative fitness score: 0.968 PMID:18622397; null, homozygous diploid, competitive growth, YPD PMID:23103169; null, homozygous diploid, competitive growth, glycerol medium (YPG) PMID:23103169
- YFL012W: null, competitive growth, minimal medium, Relative fitness score: 0.908 PMID:18622397
- YFL012W-A: null, systematic mutation set, alkaline conditions (pH 8) PMID:12140549
- YFL013W-A: null, competitive growth, minimal medium, Relative fitness score: 0.945 PMID:18622397; null, homozygous diploid, competitive growth, glycerol medium (YPG) PMID:23103169; null, homozygous diploid, competitive growth, rich medium (YPD) w/6% ethanol (ETH) PMID:23103169; 1 more
- YFL032W: null, homozygous diploid, competitive growth, rich medium (YPD) w/6% ethanol (ETH) PMID:23103169; null, homozygous diploid, competitive growth, synthetic complete medium (SC) PMID:23103169
- YFL063W: null, competitive growth, minimal medium, Relative fitness score: 0.971 PMID:18622397
- YFR006W: null, competitive growth, minimal medium, Relative fitness score: 0.951 PMID:18622397
- YFR018C (uncharacterized protein): null, competitive growth, minimal medium, Relative fitness score: 0.974 PMID:18622397
- YFR035C: null, competitive growth, minimal medium, Relative fitness score: 0.994 PMID:18622397; null, homozygous diploid, competitive growth, rich medium (YPD) w/6% ethanol (ETH) PMID:23103169; null, homozygous diploid, competitive growth, synthetic complete medium (SC) PMID:23103169
- YFT2: null, competitive growth, minimal medium, Relative fitness score: 0.988 PMID:18622397
- YGK3: null, competitive growth, minimal medium, Relative fitness score: 0.976 PMID:18622397
- YGL024W: null, competitive growth, minimal medium, Relative fitness score: 0.668 PMID:18622397
- YGL034C: null, homozygous diploid, competitive growth, synthetic complete medium (SC) PMID:23103169
- YGL039W: null, competitive growth, minimal medium, Relative fitness score: 0.998 PMID:18622397
- YGL042C: null, competitive growth, minimal medium, Relative fitness score: 0.964 PMID:18622397; null, homozygous diploid, competitive growth, glycerol medium (YPG) PMID:23103169; null, homozygous diploid, competitive growth, rich medium (YPD) w/6% ethanol (ETH) PMID:23103169; 1 more
- YGL072C: null, homozygous diploid, competitive growth, YPD (16 h) PMID:16738548; null, homozygous diploid, competitive growth, YPD PMID:23103169; null, homozygous diploid, competitive growth, glycerol medium (YPG) PMID:23103169; 3 more
- YGL081W: null, competitive growth, minimal medium, Relative fitness score: 0.559 PMID:18622397
- YGL088W: null, homozygous diploid, competitive growth, YPD PMID:23103169; null, homozygous diploid, competitive growth, rich medium (YPD) w/6% ethanol (ETH) PMID:23103169; null, homozygous diploid, competitive growth, synthetic complete medium (SC) PMID:23103169; 1 more
- YGL109W: null, competitive growth, minimal medium, Relative fitness score: 0.939 PMID:18622397
- YGL114W: null, competitive growth, minimal medium, Relative fitness score: 0.995 PMID:18622397
- YGL132W: null, competitive growth, minimal medium, Relative fitness score: 0.961 PMID:18622397; null, homozygous diploid, competitive growth, synthetic oak exudate medium (OAK) PMID:23103169
- YGL138C: null, competitive growth, minimal medium, Relative fitness score: 0.998 PMID:18622397
- YGL149W: null, competitive growth, minimal medium, Relative fitness score: 0.94 PMID:18622397
- YGL152C: null, competitive growth, minimal medium, Relative fitness score: 0.891 PMID:18622397; null, homozygous diploid, competitive growth, rich medium (YPD) w/6% ethanol (ETH) PMID:23103169
- YGL159W: null, competitive growth, minimal medium, Relative fitness score: 0.996 PMID:18622397
- YGL176C: null, competitive growth, minimal medium, Relative fitness score: 0.997 PMID:18622397
- YGL177W: null, homozygous diploid, competitive growth, synthetic oak exudate medium (OAK) PMID:23103169
- YGL199C: null, competitive growth, minimal medium, Relative fitness score: 0.999 PMID:18622397; null, homozygous diploid, competitive growth, glycerol medium (YPG) PMID:23103169
- YGL214W: null, competitive growth, minimal medium, Relative fitness score: 0.926 PMID:18622397; null, homozygous diploid, competitive growth, rich medium (YPD) w/6% ethanol (ETH) PMID:23103169; null, homozygous diploid, competitive growth, synthetic complete medium (SC) PMID:23103169; 1 more
- YGL217C: null, competitive growth, minimal medium, Relative fitness score: 0.985 PMID:18622397; null, homozygous diploid, competitive growth, YPD PMID:23103169; null, homozygous diploid, competitive growth, synthetic complete medium (SC) PMID:23103169
- YGL218W: null, homozygous diploid, competitive growth, YPD, Relative fitness score: 0.793 PMID:15716499; null, competitive growth, minimal medium, Relative fitness score: 0.732 PMID:18622397; null, homozygous diploid, competitive growth, YPD PMID:23103169; 4 more
- YGL230C (uncharacterized protein): null, competitive growth, minimal medium, Relative fitness score: 0.971 PMID:18622397
- YGL235W: null, homozygous diploid, competitive growth, glycerol medium (YPG) PMID:23103169
- YGL262W: null, competitive growth, minimal medium, Relative fitness score: 0.999 PMID:18622397
- YGP1: null, homozygous diploid, competitive growth, synthetic oak exudate medium (OAK) PMID:23103169
- YGR011W: null, competitive growth, minimal medium, Relative fitness score: 0.979 PMID:18622397
- YGR016W: null, competitive growth, minimal medium, Relative fitness score: 0.994 PMID:18622397
- YGR017W: null, competitive growth, minimal medium, Relative fitness score: 0.955 PMID:18622397
- YGR018C: null, competitive growth, minimal medium, Relative fitness score: 0.985 PMID:18622397; null, homozygous diploid, competitive growth, synthetic complete medium (SC) PMID:23103169
- YGR022C: null, competitive growth, minimal medium, Relative fitness score: 0.984 PMID:18622397
- YGR035C: null, competitive growth, minimal medium, Relative fitness score: 0.993 PMID:18622397
- YGR054W: null, competitive growth, minimal medium, Relative fitness score: 0.996 PMID:18622397; overexpression, competitive growth, decreased abundance within the barFLEX overexpression collection arrayed after 20 generations of poo PMID:23050238; null, homozygous diploid, competitive growth, rich medium (YPD) w/6% ethanol (ETH) PMID:23103169; 1 more
- YGR064W: null, homozygous diploid, competitive growth, YPD (16 h) PMID:16738548; null, homozygous diploid, competitive growth, YPD PMID:23103169; null, homozygous diploid, competitive growth, glycerol medium (YPG) PMID:23103169; 3 more
- YGR069W: null, competitive growth, minimal medium, Relative fitness score: 0.984 PMID:18622397
- YGR079W: null, competitive growth, minimal medium, Relative fitness score: 0.967 PMID:18622397
- YGR107W: null, competitive growth, minimal medium, Relative fitness score: 0.977 PMID:18622397
- YGR111W: null, competitive growth, minimal medium, Relative fitness score: 0.974 PMID:18622397; null, homozygous diploid, competitive growth, synthetic complete medium (SC) PMID:23103169
- YGR117C: null, competitive growth, minimal medium, Relative fitness score: 0.965 PMID:18622397
- YGR127W: null, competitive growth, minimal medium, Relative fitness score: 0.972 PMID:18622397
- YGR130C: null, homozygous diploid, competitive growth, glycerol medium (YPG) PMID:23103169; null, homozygous diploid, competitive growth, rich medium (YPD) w/6% ethanol (ETH) PMID:23103169; null, homozygous diploid, competitive growth, synthetic complete medium (SC) PMID:23103169; 1 more
- YGR137W: null, competitive growth, minimal medium, Relative fitness score: 0.996 PMID:18622397
- YGR139W: null, competitive growth, minimal medium, Relative fitness score: 0.998 PMID:18622397
- YGR153W: null, competitive growth, minimal medium, Relative fitness score: 0.98 PMID:18622397
- YGR160W: null, homozygous diploid, competitive growth, YPD PMID:23103169; null, homozygous diploid, competitive growth, glycerol medium (YPG) PMID:23103169; null, homozygous diploid, competitive growth, rich medium (YPD) w/6% ethanol (ETH) PMID:23103169; 2 more
- YGR164W: null, homozygous diploid, competitive growth, YPD PMID:23103169; null, homozygous diploid, competitive growth, glycerol medium (YPG) PMID:23103169; null, homozygous diploid, competitive growth, rich medium (YPD) w/6% ethanol (ETH) PMID:23103169; 1 more
- YGR182C: null, competitive growth, minimal medium, Relative fitness score: 0.981 PMID:18622397; null, homozygous diploid, competitive growth, rich medium (YPD) w/6% ethanol (ETH) PMID:23103169
- YGR210C: null, competitive growth, minimal medium, Relative fitness score: 0.997 PMID:18622397
- YGR219W: null, homozygous diploid, competitive growth, YPD (16 h) PMID:16738548; null, homozygous diploid, competitive growth, YPD PMID:23103169; null, homozygous diploid, competitive growth, glycerol medium (YPG) PMID:23103169; 2 more
- YGR228W: null, competitive growth, minimal medium, Relative fitness score: 0.976 PMID:18622397; null, homozygous diploid, competitive growth, glycerol medium (YPG) PMID:23103169; null, homozygous diploid, competitive growth, synthetic oak exudate medium (OAK) PMID:23103169
- YGR237C: null, competitive growth, minimal medium, Relative fitness score: 0.803 PMID:18622397; null, homozygous diploid, competitive growth, synthetic oak exudate medium (OAK) PMID:23103169
- YGR242W: null, competitive growth, minimal medium, Relative fitness score: 0.942 PMID:18622397; null, homozygous diploid, competitive growth, synthetic oak exudate medium (OAK) PMID:23103169
- YGR259C: null, competitive growth, minimal medium, Relative fitness score: 0.966 PMID:18622397; null, homozygous diploid, competitive growth, synthetic complete medium (SC) PMID:23103169
- YGR269W: null, competitive growth, minimal medium, Relative fitness score: 0.968 PMID:18622397
- YGR273C (uncharacterized protein): null, competitive growth, minimal medium, Relative fitness score: 0.999 PMID:18622397
- YGR291C: null, homozygous diploid, competitive growth, synthetic oak exudate medium (OAK) PMID:23103169
- YHB1: null, competitive growth, minimal medium, Relative fitness score: 0.999 PMID:18622397
- YHC1: reduction of function, competitive growth, minimal medium, Relative fitness score: 0.999 PMID:18622397
- YHI9 (Yhi9p): null, systematic mutation set, synthetic complete medium (SC) PMID:12140549
- YHL005C: null, competitive growth, minimal medium, Relative fitness score: 0.965 PMID:18622397; null, homozygous diploid, competitive growth, glycerol medium (YPG) PMID:23103169; null, homozygous diploid, competitive growth, rich medium (YPD) w/6% ethanol (ETH) PMID:23103169; 1 more
- YHL008C: null, competitive growth, minimal medium, Relative fitness score: 0.953 PMID:18622397
- YHL012W: null, competitive growth, minimal medium, Relative fitness score: 0.943 PMID:18622397
- YHL026C: null, competitive growth, minimal medium, Relative fitness score: 0.996 PMID:18622397
- YHL037C: null, homozygous diploid, competitive growth, synthetic oak exudate medium (OAK) PMID:23103169
- YHL041W: null, competitive growth, minimal medium, Relative fitness score: 0.993 PMID:18622397
- YHL042W: null, competitive growth, minimal medium, Relative fitness score: 0.998 PMID:18622397
- YHM2: null, competitive growth, minimal medium, Relative fitness score: 0.971 PMID:18622397; null, homozygous diploid, competitive growth, synthetic complete medium (SC) PMID:23103169
- YHP1: null, systematic mutation set, synthetic medium (synthetic complete - trp medium) PMID:12140549; null, homozygous diploid, competitive growth, YPD PMID:23103169; null, homozygous diploid, competitive growth, glycerol medium (YPG) PMID:23103169; 3 more
- YHR022C: null, competitive growth, minimal medium, Relative fitness score: 0.993 PMID:18622397; null, homozygous diploid, competitive growth, rich medium (YPD) w/6% ethanol (ETH) PMID:23103169
- YHR033W: null, competitive growth, minimal medium, Relative fitness score: 0.913 PMID:18622397
- YHR078W (uncharacterized protein): null, homozygous diploid, competitive growth, synthetic complete medium (SC) PMID:23103169
- YHR112C: null, competitive growth, minimal medium, Relative fitness score: 0.989 PMID:18622397
- YHR125W: null, competitive growth, minimal medium, Relative fitness score: 0.984 PMID:18622397
- YHR130C (uncharacterized protein): null, competitive growth, minimal medium, Relative fitness score: 0.988 PMID:18622397
- YHR131C: overexpression, competitive growth, decreased abundance within the barFLEX overexpression collection arrayed after 20 generations of poo PMID:23050238
- YHR210C: null, competitive growth, minimal medium, Relative fitness score: 0.994 PMID:18622397
- YIA6: null, competitive growth, minimal medium, Relative fitness score: 0.971 PMID:18622397; overexpression, competitive growth, decreased abundance within the barFLEX overexpression collection arrayed after 20 generations of poo PMID:23050238
- YIG1: null, homozygous diploid, competitive growth, glycerol medium (YPG) PMID:23103169
- YIH1 (Yih1p): null, homozygous diploid, competitive growth, rich medium (YPD) w/6% ethanol (ETH) PMID:23103169; null, homozygous diploid, competitive growth, synthetic oak exudate medium (OAK) PMID:23103169
- YIL001W: null, competitive growth, minimal medium, Relative fitness score: 0.998 PMID:18622397
- YIL014C-A: null, competitive growth, minimal medium, Relative fitness score: 0.967 PMID:18622397; null, homozygous diploid, competitive growth, YPD PMID:23103169; null, homozygous diploid, competitive growth, glycerol medium (YPG) PMID:23103169; 2 more
- YIL028W: null, competitive growth, minimal medium, Relative fitness score: 0.987 PMID:18622397
- YIL054W: null, systematic mutation set, alkaline conditions (pH 8) PMID:12140549; null, competitive growth, minimal medium, Relative fitness score: 0.988 PMID:18622397
- YIL055C: null, competitive growth, minimal medium, Relative fitness score: 0.965 PMID:18622397; overexpression, competitive growth, decreased abundance within the barFLEX overexpression collection arrayed after 20 generations of poo PMID:23050238; null, homozygous diploid, competitive growth, synthetic complete medium (SC) PMID:23103169
- YIL058W: null, competitive growth, minimal medium, Relative fitness score: 0.943 PMID:18622397
- YIL060W: null, homozygous diploid, competitive growth, YPD PMID:23103169; null, homozygous diploid, competitive growth, glycerol medium (YPG) PMID:23103169; null, homozygous diploid, competitive growth, rich medium (YPD) w/6% ethanol (ETH) PMID:23103169; 1 more
- YIL067C: null, homozygous diploid, competitive growth, YPD, Relative fitness score: 0.917 PMID:15716499; null, homozygous diploid, competitive growth, YPD PMID:23103169; null, homozygous diploid, competitive growth, glycerol medium (YPG) PMID:23103169; 2 more
- YIL092W: null, competitive growth, minimal medium, Relative fitness score: 0.998 PMID:18622397
- YIL100W: null, competitive growth, minimal medium, Relative fitness score: 0.952 PMID:18622397
- YIL108W: null, homozygous diploid, competitive growth, synthetic oak exudate medium (OAK) PMID:23103169
- YIL141W: null, competitive growth, minimal medium, Relative fitness score: 0.998 PMID:18622397
- YIL171W: reduction of function, competitive growth, minimal medium, Relative fitness score: 0.991 PMID:18622397
- YIM1 (Yim1p): null, homozygous diploid, competitive growth, YPD PMID:23103169; null, homozygous diploid, competitive growth, synthetic oak exudate medium (OAK) PMID:23103169
- YIM2: null, homozygous diploid, competitive growth, YPD PMID:23103169; null, homozygous diploid, competitive growth, glycerol medium (YPG) PMID:23103169; null, homozygous diploid, competitive growth, rich medium (YPD) w/6% ethanol (ETH) PMID:23103169; 1 more
- YIP3: null, competitive growth, minimal medium, Relative fitness score: 0.969 PMID:18622397; null, homozygous diploid, competitive growth, glycerol medium (YPG) PMID:23103169; null, homozygous diploid, competitive growth, synthetic oak exudate medium (OAK) PMID:23103169
- YIP4: null, competitive growth, minimal medium, Relative fitness score: 0.993 PMID:18622397
- YIR016W: null, competitive growth, minimal medium, Relative fitness score: 0.961 PMID:18622397; null, homozygous diploid, competitive growth, glycerol medium (YPG) PMID:23103169
- YIR020W-A: null, competitive growth, minimal medium, Relative fitness score: 0.999 PMID:18622397
- YIR042C: null, competitive growth, minimal medium, Relative fitness score: 0.99 PMID:18622397
- YJL007C: null, homozygous diploid, competitive growth, YPD (16 h) PMID:16738548; null, competitive growth, minimal medium, Relative fitness score: 0.945 PMID:18622397
- YJL022W: null, competitive growth, minimal medium, Relative fitness score: 0.996 PMID:18622397; null, homozygous diploid, competitive growth, YPD PMID:23103169; null, homozygous diploid, competitive growth, glycerol medium (YPG) PMID:23103169; 3 more
- YJL027C: null, competitive growth, minimal medium, Relative fitness score: 0.999 PMID:18622397
- YJL028W: null, competitive growth, minimal medium, Relative fitness score: 0.877 PMID:18622397
- YJL064W: null, competitive growth, minimal medium, Relative fitness score: 0.986 PMID:18622397; null, homozygous diploid, competitive growth, glycerol medium (YPG) PMID:23103169
- YJL067W: null, homozygous diploid, competitive growth, rich medium (YPD) w/6% ethanol (ETH) PMID:23103169
- YJL070C (metallo-dependent hydrolase superfamily protein): null, competitive growth, minimal medium, Relative fitness score: 0.994 PMID:18622397
- YJL120W: null, homozygous diploid, competitive growth, YPD (16 h) PMID:16738548; null, competitive growth, minimal medium, Relative fitness score: 0.92 PMID:18622397; null, homozygous diploid, competitive growth, YPD PMID:23103169; 4 more
- YJL132W: null, competitive growth, minimal medium, Relative fitness score: 0.994 PMID:18622397
- YJL150W: null, competitive growth, minimal medium, Relative fitness score: 0.988 PMID:18622397
- YJL163C: null, competitive growth, minimal medium, Relative fitness score: 0.989 PMID:18622397
- YJL169W: null, competitive growth, minimal medium, Relative fitness score: 0.926 PMID:18622397; null, homozygous diploid, competitive growth, YPD PMID:23103169; null, homozygous diploid, competitive growth, rich medium (YPD) w/6% ethanol (ETH) PMID:23103169; 1 more
- YJL175W: null, homozygous diploid, competitive growth, YPD (16 h) PMID:16738548; null, competitive growth, minimal medium, Relative fitness score: 0.648 PMID:18622397; null, homozygous diploid, competitive growth, YPD PMID:23103169; 4 more
- YJL182C: null, competitive growth, minimal medium, Relative fitness score: 0.962 PMID:18622397
- YJL193W (uncharacterized protein): null, competitive growth, minimal medium, Relative fitness score: 0.991 PMID:18622397; null, homozygous diploid, competitive growth, YPD PMID:23103169; null, homozygous diploid, competitive growth, glycerol medium (YPG) PMID:23103169
- YJL211C: null, competitive growth, minimal medium, Relative fitness score: 0.904 PMID:18622397; null, homozygous diploid, competitive growth, rich medium (YPD) w/6% ethanol (ETH) PMID:23103169
- YJL213W: null, competitive growth, minimal medium, Relative fitness score: 0.945 PMID:18622397
- YJR018W: null, homozygous diploid, competitive growth, YPD (16 h) PMID:16738548; null, homozygous diploid, competitive growth, YPD PMID:23103169; null, homozygous diploid, competitive growth, glycerol medium (YPG) PMID:23103169; 3 more
- YJR056C: null, homozygous diploid, competitive growth, synthetic complete medium (SC) PMID:23103169; null, homozygous diploid, competitive growth, conditions that mimic Phase II of a batch fermentation (equi PMID:24040173
- YJR079W: null, competitive growth, minimal medium, Relative fitness score: 0.999 PMID:18622397; null, homozygous diploid, competitive growth, glycerol medium (YPG) PMID:23103169; null, homozygous diploid, competitive growth, rich medium (YPD) w/6% ethanol (ETH) PMID:23103169
- YJR084W: null, competitive growth, minimal medium, Relative fitness score: 0.935 PMID:18622397; null, homozygous diploid, competitive growth, YPD PMID:23103169
- YJR087W: null, competitive growth, minimal medium, Relative fitness score: 0.997 PMID:18622397
- YJR115W: null, competitive growth, minimal medium, Relative fitness score: 0.986 PMID:18622397
- YJR124C: null, competitive growth, minimal medium, Relative fitness score: 0.95 PMID:18622397
- YJR128W: null, homozygous diploid, competitive growth, glycerol medium (YPG) PMID:23103169
- YJR142W: null, systematic mutation set, alkaline conditions (pH 8) PMID:12140549; null, homozygous diploid, competitive growth, YPD PMID:23103169; null, homozygous diploid, competitive growth, glycerol medium (YPG) PMID:23103169; 1 more
